1-acylglycerophosphocholine O-acyltransferase activity
Saccharomyces cerevisiae S288C, Gene Ontology annotations

Catalysis of the reaction: 1-acyl-sn-glycero-3-phosphocholine + acyl-CoA = phosphatidylcholine + CoA.

Identifier: GO:0047184
Parent terms: is a acyltransferase activity, transferring groups other than amino-acyl groups
Aspect: molecular function
Evidence codes: EXP inferred from experiment; IBA biological aspect of ancestor; IDA direct assay; IEA electronic annotation; IMP mutant phenotype

Genes annotated directly (3):
- TAZ1 (lysophosphatidylcholine acyltransferase): enables, IMP PMID:15588229; IDA PMID:27268057; IBA
- SLC1 (1-acylglycerol-3-phosphate O-acyltransferase SLC1): enables, EXP PMID:26643989; IEA
- ALE1 (lysophospholipid acyltransferase): enables, IMP PMID:17726007; EXP PMID:17890783; IMP PMID:17951629; EXP PMID:26643989; 2 more
